# H3K27ac_iPS DF 6.9

Organism: Homo sapiens
Source: Harmonizome dataset Roadmap Epigenomics Histone Modification Site Profiles
Set type: histone modification site profile
Association: gene-histone modification site profile associations by modification of histone near gene in cell or tissue
Measurement: histone DNA-binding by ChIP-seq

Genes (1421):
ZNF516, SIRAL2, ADPRM, SNORD45A, PITPNM1, PARPBP, PRH1-PRR4, NPTN, NFAT5, PPOX, MTCH1, KPNA3, RAB5C, MGST3, TSC22D1, CTH, ACVR2A, CSRNP2, ZNF675, KANSL1L, SLC30A7, CCDC171, THAP5, ACOT13, DPY30,
MCTS2, YARS2, STX4, NSUN3, TUBB4B, MRPS27, ZNF672, FRS2, ZNF486, MED17, ZNHIT6, TBC1D7, TEX55, RASSF3, ERCC5, CCNYL1, CASP8AP2, PSMC4, HMMR, MICALL2, COQ3, MFAP1, TFG, SNRNP200, GTPBP8,
CLCN2, ERICH4, AFG1L, LOC286059, FBXO30, ISCA2, SLC39A6, CMTM4, HSD17B4, CYCS, EFCAB13, ABI1, RAB33B, MIR641, CSNK1G1, LOC100289230, TBC1D8, ATG4C, GPATCH8, USP49, GGPS1, LINC00852, MIR451A, TIGD4, OSBPL10,
PGGHG, RTBDN, CCDC66, IL6ST, TEPSIN, IL21R, SNHG8, TRIP12, TTK, UPK3B, SPAG5-AS1, KNL1, MYO9A, TUT4, ASXL2, RAD54B, SAP30, TRPC1, CTDSPL2, INTS9, MKKS, SNORA24, MAML3, ZNF846, DCUN1D5,
PTPN4, DMTF1, KATNA1, ADNP, NEK11, CETN3, SLC25A21, MYH7B, ATP6V1E1, FANCC, BRCA2, PAPSS2, YTHDF2, SLC25A32, DAGLB, ABCC5, BBS4, RCL1, GMEB1, LRIF1, ZNF564, CCDC59, PAQR7, PREP, FIGN,
TCAIM, DDX51, ZNF114, RFPL2, TTC39B, SNF8, ARL2, MCEE, PSTK, PXT1, TSG101, LOC374443, ENOPH1, ANAPC13, ATP6V1D, RSRC2, NFS1, METTL1, FKBP15, UPF2, RHOT1, PRXL2A, GPRIN1, LOC440600, FAM161B,
CCT6A, SSH1, NDE1, YME1L1, AKIRIN2, VPS50, CDC14B, ELP1, LOC643339, CDNF, RPN2, GOLM2, RFX3, DCAKD, TRAPPC2, NMNAT1, DCTN4, INIP, TSTD2, KDM4B, RABGAP1, PAWR, RBM7, RFX1, DSG2,
SH3GLB1, SRSF5, PPP2R3C, BABAM2, PARP2, HSDL2, NDEL1, NPHP3-ACAD11, MIER1, CACNA1I, TPD52L2, COX7A2, HBS1L, PRKAR1A, KLHL3, LOC100133315, PTDSS1, SLC25A40, MIR4442, CDK19, HNRNPR, SLC25A5-AS1, PPP3CA, STOX2, ETFRF1,
RPL7A, SNORD19, PITPNC1, PSME3, GORAB, RPL39, TMEM92, BMS1, SKP1, SNORD44, ZNF33B, CD164, DCAF7, GFM2, HNRNPDL, ZBTB5, FAM149B1, FNBP4, SLC35G6, MOV10, MRPL30, MAN2A1, ZNF653, DNAJB9, AIDA,
ZBED3, ADI1, UBE2W, UTP3, CREBL2, AGA, YAP1, ZCRB1, PPWD1, RSF1, MIR429, WASL, TMBIM1, SNX3, MAD2L1, AADACL3, OBI1, WDR81, KLHL26, IKBIP, METTL16, UFSP1, SNORD99, MIR484, ZNF140,
NUP54, AKAP10, COL7A1, NBN, DNMT1, VPS33A, PHAX, FASN, BTRC, PGK1, LAMC1, NOC4L, XPO7, DCP1A, SUPT6H, YJU2, ZNF92, PSMD14, AP5M1, ZNF613, TAF13, FANCI, CNOT7, STAG1, PTTG1,
RAP1B, BRPF3, NAA40, DDX3X, ZNF790, BAG4, UST, FAXDC2, PKN2, TMED5, RNPC3, SDF2, NUDCD1, FAM151B, CLDN19, KHDC4, EIF3J, LINC00526, GSPT2, MIR135A2, MIR1229, ITGA1, CSTF2T, HMCES, PRTFDC1,
AGBL2, HEXIM1, ETNK1, SNRPB2, NEK1, PSPN, TFPT, ATG13, MIR618, UQCRC1, RTN4RL2, CDC26, AGL, SLC27A4, TSC22D2, NAGPA, G3BP1, ARHGAP5, SSH2, DUSP14, H2BC5, ERBB2, COX7B, MIR140, AKAP11,
SREK1, KMT2A, RPL4, RPL7, RAB1A, SEC22C, PGAP1, PLK4, ZIC3, RNF186, ZNF793, YEATS2, PRDM5, PLPBP, SLC9B1, DNAJC30, TLN1, PABPC1L, SNW1, CAPZA1, CCNT2, DNAI7, RECQL, VRK2, DRAM2,
UBE2D3, SNORD25, ARID1B, WWC2, GMCL1, LHFPL2, MFN1, CIPC, ERCC6L2, EXOC7, RNF146, ZBTB44, GPR107, USP8, CASP3, WDR35, EIF4EBP3, PHKB, ST7L, THAP9, CAMK2D, HIGD2B, GOLGA1, TALDO1, PFKM,
ABITRAM, DDX50, THADA, ZNF616, MEAF6, TTC28-AS1, CATSPERE, PELO, SMIM19, CPZ, ARF3, FCHSD2, DAD1, RIOK1, MANEA, LCOR, MTF2, SPTSSB, HSPA14, CCDC77, SUCLA2, ZNF280D, CAPRIN1, ZNF566, GAL3ST1,
HMGB2, CDKL2, CBLL1, DISP1, SF3A2, ATG9A, UBE2Q2, RGS5, AP1AR, CFAP298, DNAJC10, NUP35, PIGM, ERCC6, ATAD2, ETFDH, USP1, ZCCHC4, RNF6, NME1, PAIP2B, CTBS, DBF4, FCHO2, BLM,
PPP3R1, SNORD115-31, SMURF2, NIPSNAP1, TBK1, NEXN, LSP1, SLC22A11, ETV2, STPG2, CIC, PHACTR4, TRIP11, DEK, IGF2BP1, PSPH, DDX6, FBL, GTF2E2, HAGHL, VPS13B, GOLGB1, RPF2, SIRT3, MATCAP2,
EXOC5, NUFIP2, HSPA2, ZNF706, OIP5-AS1, PTPN13, SAMTOR, CNOT10, CEP63, OCIAD1, ZNF875, HERC4, ZNF335, YWHAH, LMF2, HACL1, RNPS1, LDHB, HPD, NSRP1, YWHAZ, OSBPL8, CLK4, FBXL19, HNRNPA0,
ERMAP, VPS26A, TYK2, ZFYVE16, PF4, ZDHHC17, FUBP1, SLC39A10, TCF20, UBAP2, KIAA0753, KBTBD2, PSMB1, SGO1, WWC2-AS2, VPS4B, PRIM1, RCBTB2, PDE7A, SMC1A, ANKHD1, NT5C3A, PBX3, MPLKIP, ABHD17B,
CRAT, POLH, SFR1, P3H1, MED23, CHMP2B, ARSD, SLC7A7, ITFG1, GANC, ARRDC3, WWP2, DXO, SS18, SUPT3H, ARIH1, CMTR2, PPP1R35, CAD, SLF1, E2F3, COQ6, PPIE, MIR4781, SWAP70,
SESN1, ZC3HAV1, ZNF680, ZMYM2, POLE2, RGS8, LOC100507462, MPHOSPH10, RNF7, TRIM6, GALNT3, SUPT16H, CCP110, RAD51, NOL11, PIP4K2C, TAF11, FRA10AC1, CFDP1, LUZP1, SHISA5, HNRNPA2B1, LOC646626, GPC6, EGFEM1P,
MIR1538, COX15, BRIP1, SVBP, CEP20, ARID4B, KLK4, BIRC6, LIMK2, RBPJ, CBX5, AKR1A1, CDC50A, ZSCAN12, STRAP, KIAA0825, UGDH, SNORD27, STRADA, MRPS31, PRKAB1, PPME1, BKGD, SPAG9, SLC15A2,
SUSD2, PIGU, KAT6B, RABEP2, PEG10, ATF7IP, CERS2, PBDC1, CD2AP, TRIM6-TRIM34, ZNF880, WDR5B, SNORD77, HSPA5, FNDC3A, FAM76B, IGBP1, G2E3, SKAP2, XPO5, MAP2K6, ZNF724, MANBA, MIR4732, SLC35A5,
MRPS18C, EIF3E, CACNA2D1, SENP7, RAB19, NPAT, ENKD1, GAB1, SPIN1, TIGD6, DCUN1D1, ASIC4, YBX3, C4orf46, HAUS6, ZSCAN21, KPNA5, IFNAR1, MOB4, LOC100288846, UTP18, NXNL2, POFUT3, CDC7, WWC1,
PPIG, AAAS, PPP4R3A, ARPC1A, ENY2, RNF26, VPS37A, C1orf50, SORT1, CRYGB, LUC7L3, USP38, DARS2, ADO, GNL3L, TMEM245, WIPF2, CAB39L, DCAF6, CDC14A, THAP1, SEPTIN10, KDM5A, CDC123, ATF1,
LRRTM4, CDHR2, ETV5, NRBF2, ANGPTL4, NUDT12, EPHA7, PLXDC2, HECTD2, UBE2K, JOSD1, TOM1L1, PNKD, SART1, SEC24A, ANKZF1, EED, TTF2, IPMK, UBQLN1, ZNF829, NAA50, RPSA2, SRP72, MIR451B,
INTS13, PDCL3, NKAPD1, MTPAP, RBKS, C17orf75, RAB5A, LNPEP, BMF, FBXL18, HCFC1R1, RPS11, YAE1, OSGEPL1, SUCO, HDAC6, PCNX4, MIR371B, VSTM2L, LRRC1, GLI1, LPCAT3, GRIP2, MARK2, LINC00163,
NPC2, PODXL, L2HGDH, IVNS1ABP, MRPL1, SMG1, TMEM168, PAPOLG, RPL7L1, POP4, ST20, POGZ, TDP2, MTMR7, ZNF432, GDPD2, SGCE, PSMC6, EYA3, NUDT5, ARHGAP12, PRMT7, CCNT1, S100A16, CPSF6,
POFUT4, TRAF3IP2-AS1, DEPDC4, PLEKHF1, BORCS7-ASMT, STMN1, MAPKBP1, IFIT3, SPCS3, PPIL1, ERLIN1, MDM2, C3orf18, RMND1, ZNF544, CHRNA5, APOM, AP3B1, ZFP91-CNTF, PSPC1, PEX39, LOC100499484, BTN2A1, EPM2AIP1, ZFY,
GPRC5C, CLDN15, ARL2-SNX15, USP53, DCBLD2, CCNB2, UACA, DUSP12, CIT, AAMP, MIR4728, PRPF4, ZRANB3, UBXN4, ZNF571, NIP7, LINC00467, RFK, TMEM230, CRADD, CBL, NECAP1, EIF4G1, SF3B3, WNK4,
CCDC180, TSLIG3B, RBFOX2, OFD1, SCG3, POC5, CLNS1A, SECISBP2, CDHR4, TRPM7, TMEM187, ZNF254, ODF2L, AP3S2, NEU3, PCYT1A, ZNF18, CCDC6, UBP1, SGK2, HNRNPUL1, ZNF644, GLYATL1, DNAJC15, VPS45,
NDUFA11, PHIP, CLIP1, ZNF749, SFT2D3, CDC42EP2, CLEC16A, ARF4, GABPB1-IT1, MIR1306, INO80, MCCD1, DDX20, ROCK1, RRP15, RTN4IP1, C4orf36, BOD1L1, MEX3C, ANKRD17, MARCKS, GPHA2, PDSS2, LRIG2, ELP2,
HNRNPU, DHX30, LRBA, TAF1A, TENT2, MAPK6, NFE2, PGRMC1, MASTL, PDP1, TBCA, CCDC18, RBM22, CLHC1, ZNF200, NSA2, SNAPC3, SLC7A6OS, THEM4, NDUFA1, DNAJC27, SH3PXD2B, PTBP2, PCYOX1, PRKAB2,
PRMT2, ZMPSTE24, WARS2, GOLGA4, LRRN4, SNORD88C, LBX2, ATL2, SNORD110, NMT1, COX11, MIR3917, G6PC1, ASTE1, MRPL33, MIR612, C9orf85, EVA1B, LUC7L2, ATP5F1B, TIAL1, PTN, PPHLN1, PTGES3, HACD1,
WSB1, CCDC134, ECE2, TMEM209, TFCP2, VPS18, TPK1, MTHFR, MED19, TPR, CEP70, ANKHD1-EIF4EBP3, MRPS33, CUTC, TMEM217, SCAF11, HOMEZ, CEP192, NARS2, CCDC82, GEN1, ROCK2, DERL2, ESRP1, FXR2,
DNAJC19, CISD2, COG8, MAP3K14, ZFC3H1, ADAMTSL1, CSNK2A1, LIN7C, NTNG1, FAAP24, YWHAE, ANLN, NBEAL1, PTP4A1, ARL6IP6, MORF4L1, PSAP, CHD4, NRXN1, PIH1D2, MIR4285, CBX3, MRE11, ZNF345, SNORD1C,
BLOC1S6, ERLIN2, STK26, LRRC28, DCUN1D3, FAM13B, CASC15, CHORDC1, TEX9, ARHGAP1, GMNN, E2F7, HMBOX1, RIBC1, PDGFD, PPP1R3D, ZNF106, LRRC8B, CENPW, TAS1R1, MIF, ACTMAP, VSIG10L, RABGEF1, SPIB,
MIR371A, TULP2, FBXO40, FAF2, KIAA1143, MSMO1, PLEKHG5, HMG20A, NPHP3-AS1, RABIF, RPL23A, RPL41, NDUFB11, NME1-NME2, AFF4, PIGO, LINC00339, MIR671, EBP, CEP89, CEPT1, CSTF3, BRMS1L, ARHGAP21, DMAC2L,
NPHP3, RAD23B, PIP4P2, SLTM, CAMSAP2, FKBP11, ADAM10, ANKRD49, SLC27A3, HECTD1, MARCHF6, ACOXL, MRPL57, ACYP2, CAND1, ATP13A2, DCAF12, ZNF579, ZNF839, LMBRD1, GABPA, DGCR6L, ENPP1, ZNF292, PA2G4,
TRIM37, PEA15, CCDC28A, ATP5MC2, PBX1, LZIC, PSIP1, INKA2, TFB1M, ROMO1, FBXL5, OGT, KCNN2, MIR144, FIZ1, ZNF426, ZNF263, DUS3L, PJA2, COPG1, FERMT3, ECD, RBM34, THOC5, ZNF391,
CAGE1, SNORA17A, TARDBP, MIR205HG, ZNF565, MIR4521, GMFB, ENAH, NONO, OMA1, PIK3R3, ZSCAN26, ATF2, LYSMD3, APC, COIL, PITPNB, SYNE4, SLC25A23, MBD5, P2RY1, SETDB2, GALNT4, RELCH, DESI2,
GALK2, ATP8A1, ZFAND6, SCO1, PSMD9, SLC25A36, APOLD1, PCCB, ZNF561, NRDC, FIRRM, THOC1, PRR11, RPP40, GOLT1B, ADGRA3, WDFY2, SKA3, APAF1, ETFB, COX16, RASA1, CD9, RNF20, SNX13,
FLJ45513, NOA1, BTBD8, CREB3, TOB1, GABPB1, SKA2, PDPN, SNORA68, USP34, ZNF813, RIC1, C11orf65, NAA15, PGM1, TUT7, PPP2R5A, ECI2, YTHDC1, CST2, PRDM11, SMC2, RBM25, KNTC1, PPP1R15B,
LOXL1, LINC01600, SYDE2, CFLAR, HARS2, ZNF431, LOC100272217, OLA1, RIT1, DNAJC27-AS1, PANK3, ZBTB14, XTBD1, OAZ3, EPRS1, SYNGR2, FGFR1OP2, WDSUB1, CDV3, MTA3, PTPRK, PDCD11, DNAL1, MYOG, BMP2K,
VRTN, AHCYL2, MARF1, FKBPL, RPL36AL, FBXW4, TBL1XR1, LRR1, WDR77, TAF1B, RNF10, MED20, GINS1, TMEM135, PRRG2, BROX, BORCS7, GALR3, PSMD13, RSBN1, NHLRC2, DHFR2, TAF1D, DPH3, THAP2,
SREK1IP1, OXNAD1, EPX, SMC4, COPS2, UAP1L1, TSACC, SUMF2, WTAP, HMGCR, DEPDC1B, CEP57L1, ZNF91, STT3B, RICTOR, ZNF764, ERGIC3, ZNF300, CMKLR1, GLRA3, ARHGAP5-AS1, SNRPE, MYLK-AS1, N4BP2L2, LYRM2,
PCNP, DMRTB1, MRPL38, IGSF11, MAP3K3, ZC3H11A, HDAC10, ROGDI, YWHAB, KIAA0319L, COX7A2L, ARHGAP40, DNAJA2, CPNE8, ADAM17, MUS81, KPNA6, GSS, SMC6, DNAJA3, IRAK1BP1, MITD1, ARIH2, FHIP1A, CENPL,
RNF113A, ZNF549, SETDB1, MTRFR, MTMR2, CERS6, FMN1, SLC31A1, BTBD9, RAD17, DUSP5, CRKL, DCPH1, SMIM13, SCAF8, ATRAID, CEP41, NAMPT, FAM162A, ZFAND4, SMC5, CPAP, C11orf71, PDCD4, FUBP3,
SCLY, PRPF40B, AZI2, LOC644656, PRPF31, SSB, SNRNP35, GIN1, SUSD3, IFT80, OSGIN2, COXFA4, SCFD1, OTUD6B, MIR933, CFAP410, ZNF43, C2CD3, PNO1, ERC1, ZNF146, SENP1, MAPK1IP1L, SMAD2, STAU2,
ZNF560, ZNF827, TLE1, FANCF, BUD23, PPIL4, FBXO5, LOC100131564, CLPX, ATP5MK, TLR9, NSUN7, EXOC6B, SRSF6, TMEM161B, TFAM, ICAM3, ODR4, LOC728752, UCHL5, FHOD1, PPP2R5E, RAB38, NUF2, ARL6,
DBH, PCM1, ARPC2, SERBP1, BDNF-AS, MLH1, ZNF408, STAM, MIR1226, BST2, MANF, MED22, RBM27, CTR9, ZNF429, CDC73, NRG3, COG4, MRPL42, MGAT2, HELQ, ANKIB1, C3orf38, GPBP1, CLEC6A,
PLEKHH3, ZNF281, TMEM87B, BTG1, RPA2, ADAMTS12, IBTK, USP16, PCNX1, PRKCI, STXBP4, GEMIN8P4, DENND6A, IL4I1, WDR7, USPL1, KCTD20, SCARNA21, MEMO1, ASAP3, AASS, QTMAN, ATP5PB, PDCD10, PRMT3,
FANCL, ZNF397, SRP54, RBM10, RANBP9, MEGF8, ZNF331, SPAST, TMEM134, MIR4647, PTCD2, RPL5, MTHFD2, TMSB4Y, THUMPD3, VPS37C, FAM120A2P, POLR2D, TMEM167A, PRPF3, HMGCS1, MFSD8, PTPN1, PDHX, CNPPD1,
PANK2, SMARCE1, XRCC4, ZMYM3, NUDT9, FRYL, NDUFAF8, ZNF10, MYBBP1A, HDHD2, GOT1, PTGR2, CCNK, CMTM6, NPM1, DSTYK, DNAJC3, SMARCA5, ODAD4, TXNDC17, HAS2, SRP14, CLTC, SOWAHC, DR1,
DUT, WDR37, BCDIN3D, CLK1, LSM1, ZFP91, PPP2CA, MRPL17, CENPK, MAP1S, CTTNBP2NL, HDGFL3, DNAAF10, MARCHF7, C2orf42, DLGAP5, LOC100506548, KRIT1, KIF20B, SLC9A8, NIPBL, SNORD82, RABEPK, MIR372, ZNF738,
BYSL, ZNF568, RTN3, COP1, PAFAH1B1, TBCK, STAM2, GAR1, LEO1, FOXN2, RPL30, PPM1D, NCBP1, THOC6, SNORD26, JRKL, SELENOF, HCG11, SNX21, KIF15, AP1S2
